Organism: Homo sapiens
Source: TFLink, small- and large-scale evidence (part 3 of 4)

Targets, continued:
CD2BP2, PDE4A, PHPT1, CDC42SE2, ALPL, SYT11, TSKU, SUPT7L, TRNP1, DTX4, ELL2, CCDC169, PAFAH1B1, CEP192, RPL10, PLEKHA6, KLHL5, SRCAP, RPS9, SMAD7, CHDH, COX10, STK36, ATP9A, BNIP3L,
DMTF1, INPP5E, ATP13A3, GMPPA, SMIM5, DLAT, UBR4, ALG13, PDE6D, KRABD2, SLC30A1, CRB1, PAPOLG, TBC1D9B, PYCARD, DCAF4, TSPOAP1, LMTK3, INO80C, WASHC4, CLEC2D, MTARC1, DNAH11, VSTM2A, ROM1,
SYNPO2L, PIGC, MED12L, ARHGEF10L, RAC1, TBXA2R, SCUBE2, RNPS1, NAA60, MAP3K21, VPS28, MPHOSPH10, UVRAG, ZNF414, EPS8, BMP7, AVEN, XPC, MBD5, P3H2, CHD6, KANSL3, ATP6V0A1, ACER2, DYRK2,
CDC42, SOX11, PRDX5, TRAPPC5, GRHL2, DDX52, SAXO1, TTC23, AOAH, DNHD1, SYT17, DCAF16, POLK, BACE2, CCSER1, CLEC7A, PDE3B, MTBP, FNDC3A, GDAP1, ZFP36, LTBP1, SLC25A28, DNMT3A, GSAP,
RASIP1, FBXO43, ANKMY2, PRICKLE3, PARP2, NUDT22, NEU4, CANT1, GDF15, DPY30, SPRR2A, PHIP, PROX1, MARCHF5, ERI3, JARID2, ITPRID2, GAS2L1, THG1L, PRR19, VOPP1, ECHDC3, MRM2, RNF144B, P3H4,
EHD1, MYB, USP25, NFE2, TCP11L1, CAPN7, BCAS3, QSOX2, MARCKS, SLC25A40, POU2AF1, ACOX2, TM9SF1, TMEM179, NDUFA12, TP53INP1, NKAP, CLDN16, LDOC1, MAP7D1, PYROXD1, PCDHA4, PAM, CDS2, LTAP1,
TUBA1A, ZNF740, DNAJC6, SNX22, IKZF3, POGLUT3, TTC9B, MYO6, MRPL32, SEPTIN6, EIF4E1B, FGFBP2, TMEM116, INO80E, BCAN, ERCC8, SACK1H, CDK12, IRAG2, GLUL, ING4, FKTN, TTC39C, METTL27, TET1,
CD22, EAF2, CLDN7, MRPL52, FHIP2A, CHIC2, NR2C2, JAG2, LRRC40, MAPDA, ERP29, TKTL2, ALKBH1, METTL25B, SLC2A11, CCT2, QDPR, UBAC2, FAM177A1, DNAL1, CDC37L1, LPAR1, ALG10, NR1D1, NRROS,
CTXN2, SPIDR, FDXR, CCDC137, SOX12, FGF7, RMP64, BARHL1, BTBD18, RPS3A, BTBD10, MKRN1, EEF1B2, CEP135, PSKH1, SLC16A2, TOMM34, ANKRD63, METTL13, ABHD2, COX11, FSCN2, AP3S2, CHRNA7, TSPAN1,
UCK1, PGAP4, GPC1, STAP1, ZBTB42, POFUT4, SCRN3, C1orf116, MNMIP1, INTS10, ESAM, LCMT2, RPL22, POU3F1, USP30, CATSPERD, RFK, DPAGT1, RPS6, DUSP12, SART3, XPNPEP2, ZBED11, UTS2B, KMT2B,
TMEM37, CSAG1, UBE2V2, LOXL2, TMEM14B, COL6A1, PDE11A, KIF27, RMI2, SP1, CLK1, TJAP1, TREX2, BAK1, CRPPA, RIBC2, MYD88, ASF1A, TNFRSF10C, PIANP, TBC1D10B, CTCFL, MANEA, OAT, SLC38A10,
GPAT4, CDK1, POLB, ABCA12, TRAPPC10, FAR2, PTGIS, SOD2, ACO1, VMA12, MLLT6, TMEM62, STK35, CERS1, ZFP69B, EFHB, NDC80, LRRD1, CCNB1IP1, TMEM232, RPIA, ARHGAP21, SLC26A10P, ZYX, CNTNAP5,
MAP3K7, ALKBH8, CHPF2, TOX, PKN1, IER5, THAP9, SCRN2, HECA, RAB37, RBM25, NMT1, SYCE1L, CHUK, CNPY2, LOC112694756, RARG, H2AC20, INTS11, MCCC1, PYROXD2, GOLPH3, UBE2G2, SAT2, HYAL3,
GNB5, KIAA0930, SNX19, CLN3, MXD1, TXN2, VPS13A, DSG2, ARL8A, RABL3, MZT2A, GRIN2D, SH2D7, TXNDC9, ZNF558, THOC3, MAP1B, FAM149B1, PIGN, EPS8L1, RPS10, GNL3, CCDC167, KIF22, C17orf75,
ZNF467, THNSL1, ANTXR1, RIC1, MAP3K15, PREX1, SSU72, ATXN2, TRIM33, LRRC24, FHIT, GFI1, MGAT2, SLITRK1, HSF1, HAND1, HSD3B7, CDC42SE1, CASP6, SLFN12, TXNRD2, RPS25, HES4, UBE2M, LIPT2,
GTSE1, GIT1, DHX35, CLPB, WT1, PTMA, GET3, EEIG2, RCCD1, CSRP2, CARM1, MELTF, SHOC2, PTRH1, SERINC1, MRPS27, UAP1L1, PTGER1, SOX9, MBP, SLC7A5, HPS5, MANBAL, SLC39A1, PACSIN1,
BAIAP2, CXCR6, FBXL14, LRP5, PELI1, SERPINI1, FAM9A, SRCIN1, BFSP1, HSPA5, HOMER2, PRR11, PROCA1, ANXA2R, SRSF5, VPS13B, TEAD3, SLC71A1, ZNF17, POLR3F, LGALS1, C2orf15, POLG, ARFRP1, TMEM167B,
SLC22A31, IGFBP2, CDADC1, UFC1, KIF9, GATD1, PC, SCPEP1, TNRC6C, PHF6, STC2, PEMT, PROCR, SSR3, HECW2, ECD, BCL2, ILK, ZCCHC2, SLC10A7, SLC44A1, SOX2, NUDT15, DHTKD1, CYB5D1,
MED9, MKNK2, C1orf35, SECTM1, PRR29, ZNF778, ACAD10, MTHFR, AUH, ALDH4A1, GALR3, SMPD2, XKRX, ZNF552, CDC20B, C4orf46, SF1, DCTN2, DGKQ, ATL1, SPOPL, NSDHL, TPT1, STRIP1, MED23,
HRCT1, PLEKHM1, TMTC2, C22orf23, PPHLN1, ATF6B, SLC26A6, BPTF, CERKL, CPEB2, CHRNA5, PTMS, RASGRP1, DHX32, GPR108, ESF1, TMEFF1, RHPN2, RABL2B, COMMD3-BMI1, SND1, BIN1, MYBPHL, KRABD3, STK31,
HNRNPA3, TXNRD1, SUPT16H, C2CD3, SLC67A1, CILP2, PMM2, NDUFAF4, PSMB1, PLA2G12A, CCDC82, NHLRC3, ABHD14A-ACY1, BTBD19, ANKS3, TET3, HIRIP3, NEK5, ANKRD54, RAB5B, CP, TXNDC12, SPIN2B, CT83, BIRC3,
ZNF786, CFAP298, CEP112, ZFYVE21, BAG2, RPS8, ZNF12, HBQ1, HOOK3, DHRS9, SPCS2, MCC, INSR, MID1IP1, SELENOW, HIBCH, PSMB6, NDST3, ZMAT4, PKP4, UBN1, MAPK12, SRD5A3, SRGAP3, KDM7A,
PKD2L2, LYSET, OTUD4, ZNF687, BCL9, H2AX, PPIL4, ANAPC1, MYO1G, MAN2A2, EXOSC4, RNF40, FAM177B, CHRNB4, WDR81, RNF208, CAD, NDUFB10, PRPSAP2, ULK2, PRR4, HAMP, CSF2RA, DIAPH3, ADPGK,
ADK, E2F8, AAMDC, TRIM14, DLD, GPR19, SHC3, ZFAND4, PIP4P1, TMEM141, TRAF3, KBTBD4, FILIP1, BAMBI, CUL4B, NAXE, MMS22L, LOC730098, GPR137C, EIF4G2, CEP350, CYC1, COX7A2L, NACA, NRIP3,
PRIM1, SYNE2, CREB3L2, C19orf84, LCA5, FAM111A, CD37, TXNDC16, KLHL11, LANCL1, ERO1A, FANCG, C21orf58, APOBEC3B, GPR75, GCNA, NADK2, ANKRD13A, G0S2, SLC43A2, ZNF789, CD74, SMG7, NAGPA, HNRNPDL,
SAXO4, C9, MAPK8, ACLY, IPO7, TMEM79, ALDH18A1, ABCA1, DYNLRB1, FAAP20, KIAA1328, CMPK1, CHAF1B, WDR43, SDR39U1, MYH9, CYP4F3, CERK, NTN3, ESRP2, ANO10, ITPRIPL2, ZC3H10, ANAPC5, ZNF507,
PIGF, ARHGEF2, AGBL5, ABL1, WDR53, FOXH1, NFIL3, EIF4G3, SLC35F3, SPIRE2, PIM1, ASB2, VPS39, CMIP, LSM11, GRAMD4, C19orf44, WAS, PCOLCE, CHD3, TSEN34, ZNF26, H1-4, C6orf141, STOX2,
ASIC4, YIPF2, RTN2, PTPN23, TRAF7, TUSC2, TAFA2, CA8, MYO15B, CACNA1F, CR1L, SPATA4, ASXL3, AP3M2, YIPF3, CEP44, NEIL2, KNCN, HNRNPH2, FBXO6, MET, SOCS6, STEAP1B, ITGA5, ZC3H14,
STMN3, KLRF2, EEF1D, HS3ST3B1, UXT, CYSRT1, GAS2L3, PRKRA, SEMA6A, TCF7L2, DHFR, SLC66A1, HAND2, USP31, KCNMA1, PTS, PLS1, YWHAQ, NR3C2, MIDEAS, SOD1, SDHAF1, HOXB4, NPC1, PKM,
DPY19L1, TAOK2, IL4R, WDR38, MEI1, SPATA2L, EHBP1L1, NELFB, SH3D19, NAP1L5, CCDC157, ATP6AP2, SYVN1, ZGPAT, RNF214, PHKA2, DDRGK1, RPL36, PAPLN, TRIM16, SNRNP35, MRPL41, BCL6, GPR141, TMEM53,
ZDHHC15, CWC15, DYNC2H1, SPTLC2, MARCHF4, KRI1, ZNF518A, LRP12, MAP2K7, NDUFB3, PRDX6, KCNJ6, SUSD4, TTLL1, VGLL3, H2BC15, NFE2L2, PARP14, PNPLA7, MAVS, CCDC141, SPATA1, ACAP2, INTS13, MAPK8IP3,
GLOD4, STAC, ENOSF1, LRRC32, SLC9B1, ACOT11, TAL1, IPO4, TPD52L2, PRRC2A, HCN3, TRMT1L, WDR35, LSM2, PPID, PRSS27, PCED1B, L3MBTL4, SNAI1, DPYSL3, TMEM131L, CLOCK, BRMS1L, HSD17B10, RUSC1,
ZNF382, TMED4, ZNF236, LRRC8B, ZNF721, TRIM41, CCM2, CDT1, EFHD1, TSC22D1, KLK8, ESYT2, GCSH, IKBKB, SEC24B, KREMEN1, ARHGAP12, YJU2B, DHRS7, PSTK, PIK3R4, VAV1, TNFRSF13C, NMUR1, ATG7,
MFSD1, DECR2, FBXO47, GCK, SPHK1, APPL2, VCX, STARD3, ZNF19, SLC31A1, CSKMT, SLC12A2, IGHMBP2, OSBPL10, TFE3, SAMM50, NFXL1, FBXO11, DNMBP, PTPN1, USF2, CCDC146, SUGP1, NSD3, MREG,
ZBTB10, AQR, UQCR10, SH3GL1, IGF1R, THPO, SRPK1, KDM6A, CAMKMT, ZNF45, TBC1D2B, ACY1, CDC42BPG, NRG1, RTN4RL2, KRT86, COA3, NRL, CASP3, SIDT2, EN1, FAM9B, SNAPC4, ANAPC11, GRK2,
MAP2K4, DNAH2, RRP36, GSN, ZNF519, MIPOL1, FSTL5, SREBF1, MYL6B, OIP5, HSBP1L1, CCDC85C, TRIM39, PATL1, GATAD1, MINPP1, EXOSC6, WNK3, VEGFA, SSTR1, GOLGA4, LMNA, IST1, RRM2, TOP2B,
ERLIN2, HNRNPR, PLSCR3, COQ8A, HIGD1A, AIFM2, CMBL, SCG5, ARHGAP4, TXNDC2, CSPG4, CDHR3, ZNF283, HS6ST1, LAMB2, ZSCAN10, LASP1NB, TIPRL, PRR15, TSTD2, OSTM1, SARNP, ARHGEF12, GPHA2, PIGY,
WDR55, S100A9, GREB1L, SFN, CDR2, HSPBP1, ZCRB1, KALRN, ANKIB1, TGS1, SRSF11, MARCHF10, GAR1, KLF15, DRC9, NDRG2, ZCWPW1, SAYSD1, PER2, TMEM140, RUNX1, EFCAB7, CENPW, XRN2, CD248,
PAXX, NYNRIN, GBA2, DUSP10, TTC7A, KCNIP3, PIGW, ZNF781, MAP6D1, RPL34, HEMK2, LSS, RBMS3, C12orf76, C8orf58, FXYD7, BORCS5, TEF, C8G, MAN2B2, ABR, DMKN, LMNB2, GGA3, DDX21,
SLC38A2, NHSL3, OXTR, HBEGF, INTS3, ERRFI1, PPP1R9A, TIGD3, PTER, ATOH1, COA5, DHX33, KHNYN, SBF2, RFC1, SLC7A1, CCNT2, CCDC14, BCCIP, LRIG3, PCIF1, RINL, PSMD9, IFT43, LTO1,
WDFY1, ZMYM6, DDX53, FANCI, FBXO27, AEN, BROX, PRCP, ID2, AHSA2P, PPP1R26, FIZ1, GLTP, RRP9, NCBP2, CAMK2D, ZNF546, HAGHL, CENPC, CECR2, ENDOG, ARHGAP31, MOGS, AMH, NCAPH,
DNAH7, TBC1D14, MCU, TRADD, AP1B1, PLEKHA1, MLLT1, MSL1, SFTPA1, FN1, PPP4R3B, SLC50A1, LATS1, ABCA6, POLR2D, ZNF76, SAMD10, ATP6V0D1, CORO6, COMMD5, SF3A3, NCOA7, SLC25A3, ARPC4-TTLL3, MAB21L3,
RAB6A, NR2F1, CPSF2, UNC13B, GSPT2, COL4A2, USP21, LIMD1, IFT122, HERC3, LRP1, MC4R, MAP3K11, NBPF11, OGA, PNPLA2, DDOST, MAGEF1, SLC36A4, EIF1B, GCAT, ARB2A, TUBB4A, NTNG1, TMEFF2,
TENT5C, CCN5, RIOX1, ACP3, PCDHB4, SLC25A29, ZNF878, THRAP3, GARIN4, SEZ6, GLRX, SNX16, DMWD, SURF2, CORO1C, KDM5C, ZNF335, LAMP2, WNT2B, ERBB4, TMEM59, CADM2, DSEL, ZNF227, CGAS,
ALS2, TSPAN31, TRIM65, KCTD14, CCNK, KLHDC10, MAGI3, KIF18A, LETMD1, NRXN1, ZNF256, SPIN3, TENM3, GTF3A, DNM1, TMEM167A, ZNRF1, BHLHA9, NFIC, DPP6, FOXO1, MLLT10, GFPT2, LSR, KRCC1,
SEC11C, EIF2B4, CNIH4, PCDH17, BRAP, SHISA5, C10orf67, GPR37, PWWP2B, PTTG1, WDPCP, NELFE, ERH, ZC3H3, CLTB, TSPYL2, TMEM125, GOLM2, ZKSCAN7, USP49, ZSCAN16, C6orf136, TBC1D25, COX6B2, ZNF718,
EMG1, DAG1, CCDC85A, IRF2BP2, RALA, AGTRAP, AATF, DNMT3B, MOB3C, SVBP, UMPS, N4BP3, MASP2, SOHLH2, MANF, TMED1, SUOX, NBPF14, MECR, CIRSR, EPHA10, NXF1, MEGF9, PIP5K1C, UBE4A,
WNT6, CHMP4A, WDR83, ORC6, LPIN2, BORCS7, CD81, ULBP3, AKAP13, RRBP1, TPPP, RPLP1, NCR2, UNKL, PLCXD2, PELO, FBRS, ITSN1, INO80B-WBP1, METTL6, TUFM, PIGT, MIEN1, AOX1, HRC,
TATDN2, BORCS8, ADRB1, PXYLP1, EIF5B, IQGAP3, INAFM1, MEF2C, LRRC45, DCTN3, STUM, LIX1L, MTCL1, CA13, NPY, VBP1, PDE7A, NFKB1, NOA1, OCC1, DXO, RRAGB, EVI5, IRS1, LGI4,
STEAP3, SLC51B, FAM91A1, MSH4, NCBP3, PITPNM2, F11R, FNBP1, STX11, LMNB1, COPS3, ATF7IP, BABAM2, DAB2, MAPK15, KLHDC3, RRP8, MITD1, ADPRS, UMODL1, H2AC7, ARHGEF3, PA2G4, DRG1, RAP2C,
ALOX5AP, NRBP2, NDUFC1, ST8SIA5, MAML1, ZNF563, MICALL1, LIN54, CCDC102B, OPN3, FAT1, CALCRL, PKN2, ANXA1, COMMD8, RPUSD2, ZNF517, N4BP2, AQP5, TASOR2, EGLN3, PRMT2, NARS2, TIGD2, KIT,
C11orf71, HOXA9, ALOX12, ABI2, F8, ZNF623, OARD1, FBXO17, KIRREL2, CPS1, BHLHE41, SERINC5, CHRNA1, SMIM10L2A, ZNF492, SYT3, EIF2D, VPS13D, NCAPH2, ASGR1, FAM76B, KNOP1, SPATA24, PRKCG, NDUFAF6,
EID2B, ID1, CIT, ERBB2, DDX54, EFCAB10, PARVG, WDR31, CHRNA9, CFAP58, RGL2, MARS1, SYNJ1, XPNPEP3, SMAD4, GTF2A2, TMEM169, PHAF1, CPT1A, CNNM4, GPC6, ZFAND2B, REEP3, NCKAP5L, WASHC2A,
KRT8, LRRC73, SSH3, PKP2, ZBTB49, ABCB7, CHPT1, TSPAN12, SLC2A6, ZNF548, ZNF665, TOE1, IFT27, SPMIP4, RPS3, DBF4B, DMRT2, RAB36, RARS1, PRPSAP1, CCDC13, NOP16, ZSCAN30, DLGAP4, P3H1,
IDNK, STAP2, UBE3D, LENEP, SLC35G6, HSD17B14, GDI2, ZSCAN1, NKX3-1, LAMA3, FOXN2, PTPRA, TOP3A, IL20RA, HAUS5, SEH1L, TMEM82, PAFAH1B3, GNG10, RNF113A, LRCH3, SEMA6D, ITPRIP, MOCS3, ARHGEF17,
ARMH1, CYP24A1, GAN, RNASE4, WDR41, DNAJB12, STX4, ZNF334, UCP2, ZNF714, PITRM1, ADAM19, ATP8B3, SPACDR, RNF130, MORC1, GLYATL2, OCEL1, HMGCL, VAPA, PIGS, RXRB, INPP1, PSMA6, ATP6V1E1,
AREL1, TRAJ6, CARD8, PSMB5, DUSP4, SAE1, PLAU, EIF2S3, CWC22, LIG4, ZNF107, ADAMTS17, SAMHD1, XKR4, DYNLL1, TMOD1, ARV1, RRP7A, FOXJ3, FAM220A, ZFC3H1, PRKD2, LHB, PFKP, ZNRF3,
MOSPD3, ZMYND19, NCLN, FIGN, NCEH1, NYAP2, COMMD2, PLAGL1, VAMP7, RNF32, LRRC4C, EIF2B3, LLGL2, ANKS6, HNRNPA2B1, GGPS1, TMEM117, ZNF341, CITED2, ARAP2, ATP6V0A2, EDRF1, BCAT1, EIF4ENIF1, SHCBP1,
PAPSS2, UAP1, THAP6, SPACA6, TCP10L, BCO2, RABGGTA, NEURL1B, PLP2, CA5A, MRNIP, IFTAP, JOSD1, SACK1A, TAF1C, NDUFAF2, VASN, CD82, DKFZp434P228, DDHD1, AEBP2, MPP7, SERBP1, DIPK1A, ANKAR,
MAFF, DFFA, CTNNB1, NATD1, LRP11, SMC2, CDHR2, PRPF40B, KIF18B, COG7, SCO1, RPAP1, YTHDC1, NIPSNAP2, THBS4, MALT1, GUF1, FZD9, BMP2, HS3ST5, SEC14L4, SNRNP40, JSRP1, URGCP-MRPS24, MYO10,
ACTR6, NUFIP1, HOXB9, GARNL3, COL6A2, MTNAP1, UNC79, RAB24, HYCC1, GNG2, TMSB15A, INPP5A, GPATCH1, DDX18, EEF1AKMT3, NUP153, GPR137B, ELOA, PRPS2, TRIM59, TMEM185B, FNDC4, SOX15, GOLGA3, SLC9B2,
REPIN1, ZNF571, GALT, SNRPA1, PSENEN, NME7, PCSK7, FAT4, EIF2B2, GTF2H5, RNF5, USP36, QARS1, APBA3, LRRCC1, POP4, LYPD5, ZNF766, ZNF689, HMOX1, DOC2A, FNIP1, SPATC1L, PEX19, SLF1,
BDH1, PDXDC1, BMAL2, AP1S2, RLIG1, CRBN, SHQ1, DSTYK, HK2, EPCAM, IFT22, PRKCH, GTPBP6, HDGFL3, VGLL4, ATP1B1, CSNK1G1, MRPL22, STARD10, HERPUD2, C3orf52, CEP250, PDIK1L, C8orf82, SLC25A51,
ROCK1, SNUPN, SLC38A12, PTDSS2, RAB22A, ZNF678, PITX3, NAT1, LRMDA, CISD2, QTRT2, KCTD2, CRTC3, PPRC1, KDELR3, TMEM208, HDAC7, HBE1, MTHFS, KIAA0586, PPP1R14A, SGK1, TMEM266, SFT2D1, GPD1L,
ETS1, DENND3, USPL1, RAB2A, DAZAP2, YJU2, ZNF222, DGKD, SFXN4, COL4A3, GPNMB, ZNF260, HSPA1B, IMPA1, ZNF606, ARVCF, ACOT9, TARS1, NDUFS1, STMP1, ZBTB43, CTBP1, COX14, FAM135A, RBMX,
CD44, KMT2E, AFF4, ZMIZ1, TCP11L2, ERGIC3, SH2D2A, PSMD14, CPNE2, PPCDC, WDR12, APEH, NUP205, PPP1R15B, UBE2B, CCDC28A-AS1, SESN1, PCYOX1L, CACNA2D1, LMAN2L, ETAA1, UBE2A, ZNF132, CBLN2, ANP32A,
ZIC4, ZNHIT3, LCAT, ITSN2, PPP4C, ESR2, ABITRAM, SPNS2, CFAP46, DBN1, POLR2C, MAP3K1, EMC10, CCDC28B, NPEPL1, VCPIP1, LGALS3BP, NKAIN1, PARN, SEC23B, APOO, GTPBP3, CCNO, IGSF9, CLIP1,
ASAP3, CD55, PEA15, TGM5, TAX1BP1, PFKFB2, NLRC3, MCIDAS, ORC2, NEMP1, ZNF43, SLC25A37, TMEM14A, CSE1L, PRR36, KRT17, RAB27A, GAREM2, FAF1, SYMPK, KARS1, LIG1, CETN2, PNMA8C, SLC27A3,
CYBRD1, BBIP1, CBFA2T2, SS18L2, GLO1, ZNF251, TSHZ1, ALOX12B, RBKS, TXLNG, TEKTIP1, HMCES, ERAP1, HPRT1, CSTF3, DUSP19, DNAH6, FMR1, CBX6, IMP3, ANKRD52, RUFY1, ATAT1, PLEKHH2, GDPD5,
UQCC5, ACTG1, COX5A, ACER3, SPAAR, TRMT10C, TTC21A, SPOP, MIP, MCMBP, PKD1, NHERF2, ARPIN-AP3S2, TVP23C, FGFR2, ACAD11, AFG2A, RCAN1, ARL2-SNX15, NLRX1, TAF1A, PAK4, ABCB9, FIGNL1, VTI1B,
NLRP12, RPS19BP1, NCK2, ZNF639, TPM4, SSBP4, TSHZ3, ZHX3, PM20D2, IFI27L2, RFXAP, B2M, RALGPS1, L3HYPDH, MICOS13, ATF2, LSM10, CCZ1, RBBP5, ALG11, CENPV, PPP2R3C, ORMDL3, CXorf38, PSMG4,
TRIR, MAP3K10, PBX2, NAGA, NAF1, BPGM, CLPTM1, TEX12, DNAJC28, CXXC5, ARL6IP6, ZNF189, VPS8, SLC22A23, CEP126, PSD4, EPHB3, MRPL54, FAAH, RBMS2, QTRT1, SPIN1, CCP110, SHD, CCDC86,
KCTD6, LIMA1, VPS37C, RPL38, SNRPD1, PHLDA1, TIMM13, BAP1, MORN1, GPLD1, F7, TMEM165, IFITM2, SCAPER, TMEM38B, HDX, EXD1, SLC60A2, TYRO3, HGH1, SAMD3, ODAD4, BTK, CNNM3, FRAS1,
SH3BP4, CHRD, SCARA5, NUP37, USB1, AGL, PTK7, TRAF6, DENND10, TYW1, HES1, ZNF217, NDUFB7, EDEM3, CCT8, NUPR1, NDUFV3, AQP11, ARSD, USP27X, USP11, CPEB4, FAM151B, FGD1, MT1X,
WRAP53, C12orf60, KRTAP13-3, DVL2, MFAP3L, GP1BB, NDUFS5, FBXO2, GINS4, CYP4V2, YPEL5, SLC11A1, PRC1, SPNS3, GPR137, KCNJ11, ARIH1, MAML3, LRRK1, COPA, EHMT2, TGFA, ANO3, PPP1R2, STAT5B,
ARHGEF19, SLC39A8, SNX27, HAVCR1, BRD9, SPTBN5, DESI1, TMEM94, FBXW11, SPTBN4, MARCHF8, UNC13D, MYO1B, PLEKHO2, HMX3, CSNK1D, GNA11, OXCT1, COXFA4, PRKAA1, CCDC71L, CBR1, CPED1, MTMR12, ZNF449,
DISC1, CEP57L1, DPYSL2, TBCCD1, TCTA, MAN1A2, PABPN1, MTTP, ZDHHC6, MTERF2, CSF3, GNS, GSTM2, ADAM22, VRK2, RPL39L, PARD3, MARCHF3, HSPH1, TSFM, STX3, GTPBP2, IL2RB, LARGE2, ZBTB25,
GTF3C4, PHTF1, ATF5, CIZ1, CBX5, TNFRSF8, PPP1CB, CCNB2, MDFI, CENATAC, KLRG2, RPL10A, HINFP, HAAO, RBM20, DENND5A, TROAP, IFT172, DDX23, PLPP5, TCF12, TMA16, ATP5F1C, SBK3, CLSTN1,
FAM131C, RAB8B, CLDN3, ABHD17A, VPS29, RAB11B, RPL9, EEF1E1-BLOC1S5, ZFAND5, WASF3, PCCA, AAR2, RCOR1, HTR7, SACK1G, LEPR, CCND1, MCAM, ALG14, ZNF562, DEXI, LRIG1, PTGES3, RAB3C, RPS27,
GAPVD1, ZBTB24, SOX6, DSE, DKC1, SKA2, CIAO2B, NPHP3, LPP, CLMB, PHF12, RAMP1, ROGDI, TECPR1, GZMM, ARAF, HOMEZ, ZNF891, STX1B, ARL8B, GNL2, PIR, IKZF5, RAD50, EMP2,
HDAC11, RPE, ZNF816, FHL3, MTX1, SS18, RFXANK, LIMS1, SATL1, GIGYF1, FZD3, DAZAP1, GPHRB, GMPS, TENT2, SLC25A53, PARP1, CBX7, SOAT1, SYN1, CWF19L1, SHANK1, RAD51B, MEX3C, SYT5,
POM121, TNFAIP3, CLCN4, MFF, CUL9, PI4KA, ZNF599, CARS1, SEMA3F, ADM, NOX5, C1QL1, EFHC1, CDC42EP4, MRPL37, LHX6, NAT16, C2orf42, C19orf48P, LYSMD1, FXN, FMN1, ELMO3, RIDA, PLBD1,
FOXO6, PRRG4, MDH2, CEP72, ACAT2, TGIF1, THAP11, C6orf62, FOXN4, GPRC5B, NBEAL2, MLXIPL, SLC8A1, RGS3, CDIPT, TRMT13, NUP42, SH2D4B, ATF1, ID3, SWI5, SEC23IP, PDCD10, AKAP1, SLC4A5,
ZNF596, HM13, THUMPD1, FOXO4, MTRFR, CFAP97, FOXM1, MTMR4, SNX3, TMUB2, FIMP1, NINJ1, MRPL24, PLPP6, NUP160, TBL1X, C14orf93, RAB7B, CFAP99, ZNF775, METAP1, TEDC1, LASP1, VDR, ARK2C,
PARD6G, PURB, DECR1, PHF8, NTMT1, PHACTR3, UCHL5, ALLC, ANO6, CYP20A1, MED19, FTH1, CEP76, ST3GAL2, SRR, ANTKMT, RPS15A, LINC03040, OSTF1, NPPB, USO1, CTF1, PRR14, NXT1, ELOVL7,
GULP1, MMP24OS, FABP3, TBXAS1, PACS2, SOX7, ADCY7, SKA3, TRBJ2-2P, TRAF2, ZC3H11D, LYPD4, ALG8, PPP1R8, SLC19A2, HMCN1, LRRC20, AGO4, HMGN1, KCNC3, PDGFA, TLX2, ACTR3C, XRN1, CYS1,
PTGES3L, MEF2D, DOHH, PDZD9, PWWP3A, PRPF38B, POLQ, PDE10A, HSPA6, UQCRC2, EIPR1, CCHCR1, EME2, ERC1, ISG20L2, ME2, TLCD1, MEIG1, UBE2Z, HSF4, TMEM47, SNRNP70, RNF4, CNOT6, RFLNA,
DUSP28, CDC26, SETD4, TC2N, LHFPL4, TMEM14C, BARD1, ZNF398, SPINK4, SMIM29, NEK6, PAK1, SNAPIN, ADRA1D, TIFA, ATP5PF, GALK2, SGPP1, GABARAP, ADRM1, FLVCR1, PPP3CA, COPS6, SCN4B, TACO1,
NIPSNAP3B, UBN2, ELK4, MAGOHB, MCRIP2, HACD2, EIF2AK2, TASOR, AIRIM, ALG10B, PRAME, TBCEL, SNTG1, IQCC, DNAJC18, ZNF555, ANKRD11, FASTKD3, PLSCR4, TEPSIN, PAK2, CEND1, ZNF627, PRP4K, CCDC152,
CHRNB1, ABTB1, ADIPOR1, NSRP1, JMJD8, UBQLN1, MRPL14, RNF38, GABARAPL1, ESD, COQ4, AGPAT1, MED11, ITGB3BP, DNAJC25-GNG10, PASD1, COLGALT1, USHBP1, SPAG5, BLVRA, CDK2AP1, DCAF1, ARF5, PTK2B, PRKCI,
TTLL4, CCDC90B, INSIG1, RNASEH1, ACTR3, ZNF337, TTYH1, VKORC1L1, OSER1, STXBP5L, LRRN4, DMRTA1, SLC2A4RG, ATRNL1, CLTA, NPDC1, HSD17B12, RDH10, H2BC1, LIPH, FAF2, SETMAR, TRNT1, CACUL1, ZFP41,
ITGB1BP2, THRA, UHRF2, UBE2F-SCLY, TMEM105, PCDHA8, ESYT3, MICU3, NPY1R, HIPK1, TTLL9, EPHX2, PDLIM2, NUDCD1, PRPF18, HMGXB3, MC1R, SMARCD2, STARD6, POLR2L, PGBD2, SAMTOR, KBTBD2, BCL2L11, COX6C,
CSTF2, PKP3, GTF3C2, ZNF550, MARK2, EEF2KMT, IFIH1, PRPF39, CHCHD6, HELZ, TRPV3, PLCB2, GLT8D2, GUK1, TMEM187, HSPB1, ZNF799, MRPL18, KATNIP, GRK4, SCTR, PSMG3, ATXN1L, BLM, MCM2,
MED4, SALL4, ZNF384, HMOX2, TXNDC17, WBP2NL, LOC100505841, UBQLN2, TEN1, DST, SF3B2, TNFRSF10A, SEC61B, PRDM2, ARHGEF40, TNFSF13, CACNA2D3, CHST2, SEPHS2, ANKRD13B, PRMT7, EPB41L5, UBR2, SPESP1, PFKFB1,
FBL, MON1B, FBXO15, ZNF584, ZBTB2, TESMIN, UBL5, MRPL21, ZNF568, TCOF1, HJV, IRF8, MROH7, RHOV, UFM1, SLC7A7, LDLRAP1, OXR1, TEAD1, ZNF266, RANBP1, DYNLT3, ANXA5, ZNF785, FBXO38,
MRPL15, ASB16, ITGA7, ROMO1, CCDC88C, HYAL2, TRIP4, TMEM98, MTLN, OCIAD1, RESF1, COMMD6, UTP20, ZSCAN21, SPIB, STXBP2, MED25, ZNF677, NEFH, ZCCHC14, GEMIN4, RTL6, UBR1, KPNA1, ZNF585A,
PDP2, ZC3H7B, MYL11, ABCD3, ZNF420, EYS, PIWIL2, LZTR1, NIT2, NSUN6, PLEKHM2, HLCS, PCNP, MLX, CYP2R1, NUP85, DMC1, TNPO2, NUP35, KRT34, ZFYVE19, TNNT2, PIGX, ICAM4, PGD,
PLCD1, OTUB1, NT5M, RAB5C, CPSF6, IGSF9B, MGRN1, LRBA, DHX15, JRKL, GLCE, LYNX1, ZNF436, VMO1, ADRA2B, MIA3, RASAL2, FAM234A, POLR2B, ATG16L2, ALDH1A2, CD276, NQO2, XYLB, MRPS35,
MESD, ADGRG3, FAM78A, ZMYND8, CLCN3, ELL3, PSMD7, EGLN2, ZBTB22, RHBDF2, C12orf43, RNF24, PDCL, SERTAD2, TLE6, PPP1R3G, COA4, HEXIM2, EHD4, KLK11, OSGEP, ABCC3, TGDS, RUNDC3A, SMIM13,
GBE1, THAP1, THSD1, NRG2, AVPI1, HSD17B11, IGLV3-21, NTHL1, PHYKPL, VGF, HERPUD1, FAM229B, CIMIP2C, PPP1R15A, GPRASP2, DDIT3, NLK, FOXK1, BEND4, FLOT1, EML1, MYO1D, PLA2R1, PHYHIP, ATPSCKMT,
SLC25A15, PTPRJ, MED26, CDC7, LSP1, PAIP2, SAMD4A, ARPC1A, FAM110C, PTPRN, AKT1S1, PPT1, EXO5, CS, ACACB, LSM5, ZBTB41, MAP7, TMEM217, TCF4, PARP6, DCAF7, MOV10L1, DENND5B, UPP2,
SRRM3, CST9, SPTLC1, GALNT2, SMURF2, PDE9A, GASK1A, SLIT2, CAST, NABP1, ABHD12, AKTIP, MPZL1, NOPCHAP1, SVOPL, TSHR, MIB1, FAM133A, CTDNEP1, GADD45B, AADAT, ELP1, SMYD3, XRCC4, TMEM260,
ARHGAP23, ATP6V1F, VNN2, CDH11, APOOL, ZNF75A, ABCB8, FAM50B, F2, H1-2, PROC, AMDHD2, UQCC2, BBX, CDC16, MORN4, PAF1, CAPN3, PEDS1, CPLX1, SLC30A5, RASSF10, DMTN, HOXB8, CACNG2,
SCN1B, BCL11B, GFRA3, FYRD1, LIG3, SLC25A18, CDKN3, NOL8, MATCAP2, COL9A3, TNFRSF14, CT55, ARHGAP18, NAP1L3, GPN2, ATM, BEST1, STAT1, GCSAM, SLC25A22, RILPL2, CMC2, VPS51, SNRK, GLS2,
CCDC174, KNDC1, TOGARAM1, CPN2, AQP3, ANKRD31, MND1, APOL3, ATXN7L3B, EBPL, PGP, SLC4A11, SPATA17, KCNK5, ITGB1BP1, TANGO6, USP47, PEX16, TBC1D15, SVIL, RASD1, EIF1AY, PLXNB3, BUD13, ZDBF2,
HOXC5, ITPKC, CERT1, ADNP2, CXorf58, GRHL3, TIGD6, DARS2, AGBL2, NCAPD3, RNASE11, CBLB, POLA2, MCM6, BOP1, DNM2, AP2S1, HENMT1, MTRF1L, SPRED3, PGRMC2, LDHD, QKI, REV1, PAQR9,
SERINC3, TMEM74B, HTATSF1, FGFR3, UROD, CENPI, PEX26, RAB11FIP2, CFAP184, CAPN10, TRAPPC11, CACNB1, PSAT1, ARHGAP45, RMND5B, PHLDA2, TM4SF19, LSM7, DPP3, PWP1, GGH, NECAP2, LIFR, UBR5, IRX3,
SORT1, FXR2, TOR2A, CLDN6, PTK2, CHD7, DPY19L3, DNAAF10, CDK11A, CFAP53, FAM20C, CFAP107, ZMYND12, ZNF530, MAP2K6, LANCL2, CEP83, ZMYND15, HTATIP2, HDHD2, ATXN10, LIN52, ORC5, TTL, HUS1,
UTP3, TMED9, DYNLRB2, LMO1, ZNF248, KIF3A, ZNF772, MXI1, MYG1, SEMA4C, KIN, TMEM170B, PIGZ, ASS1, SENP8, ATL3, PTPRK, ITGAL, MPI, RARA, UBE2S, ARHGAP5, ZNF474, CMTM4, AHSA1,
PAK1IP1, RGP1, PGBD1, LCP2, AMER1, RIIAD1, PDS5A, SERPINC1, IL11RA, MTARC2, EBAG9, NAT8, MAGEB2, KTN1, RNF14, SDHA, FKBP3, MRPL3, PFN3, ITIH1, IER3, ABCA7, RAB4A, TMTC1, FBXO34,
PRELID1, NR2F2, TTC4, TMEM107, IL17RB, FTL, SLC22A15, PLK2, UBE2E3, ATG14, PRDM10, MRFAP1, RPS11, SH3BGRL3, WDR25, IGSF1, PPM1F, ARMC7, ZNF578, KRT16, RPGRIP1L, ESRRA, TM9SF4, HNF1B, COPS9,
PARS2, CENPF, SP7, SEC22B, CNPY4, EPB41, WFDC3, IVNS1ABP, TMEM184A, TONSL, RHPN1, ZNF770, MCCC2, BRD3, NDUFA9, KLHL29, HMGCS1, SPRY4, ASAP2, MRPL19, UPK2, CYTH3, FAM174C, EIF2AK3, PON2,
SCYL3, MPLKIP, GRM1, SCFD2, DENND1B, PPP1R36, DYNC1H1, SEPTIN8, CHID1, ANXA7, NRDE2, MSI1, ZNF699, LY6K, PPARA, MOSMO, TACC2, REST, TUT1, TIAL1, FAM241B, RAB7A, RBBP7, RGS12, CTBP2,
E2F3, MED10, WDR37, LAMP1, RASAL1, PDXK, PARM1, NFYB, PTGDS, CEP170B, OBI1, DPP9, FAM107B, FDXACB1, SPRING, MRPS28, SACK1B, ZKSCAN5, ASCC1, CCDC51, ARTN, FRAT1, FSAF1, CDS1, ACOX1,
FOXJ1, PPAN, PEX14, TFAP4, OGDH, ITIH5, ANKRD33B, ZBTB32, RBBP4, DLL1, GNAI1, EIF3G, EIF4A3, MED21, PTCD3, GRTP1, HMGN3, BUB1B, ST3GAL1, IGLON5, MOGAT3, TESK2, ACTB, KSR2, SUPT20H,
OPRM1, SPATA20, ZFP69, ANGPTL2, GALNT13, PXMP4, TRIM58, TXLNA, TECPR2, MEPCE, RBPJ, GDNF, SLC13A5, TYMS, SPIRE1, GXYLT1, SPPL3, ATXN7, NF2, RAG1, ZNF391, TRIM32, CDAN1, CHURC1, RB1,
ZFYVE26, FLNC, NFIB, SORBS3, NEK11, HEATR5B, LYRM2, EVPL, STIMATE, KCNAB3, NRXN3, GSTT4, MYL9, MGAT5, LDAF1, AURKAIP1, SLC9A8, DTL, CNGA1, TUBB2B, RNF217, MDK, HECTD2, TFRC, MPPED2,
SLC49A4, TMEM272, GMIP, SLC2A3, MRPS5, POLG2, RAD1, SEMA4B, MYO5A, TRAJ49, PPP6C, R3HCC1L, NOP53, DRC12, SLC25A6, NUMBL, ENOX2, CTXN1, CYP2S1, HEG1, PAQR4, CABLES2, NFKBIL1, SYT13, CCDC112,
MTIF2, TOR1AIP2, PYCR2, ACTMAP, TYROBP, IRF1, IL11, MYO18B, EBI3, TRIP10, LIN7B, IFT54, SLC25A21, OPA3, TRPM7, ABHD14B, ZNF280B, LURAP1, AKAP11, PGLS, KLHL25, MRO, RNMT, ST8SIA4, SLC9A6,
ADAMTS6, REV3L, PSMC2, PLAC8, RBM18, TCEANC2, CDC42EP3, FAM32A, NOL12, ZNF425, SACM1L, MTHFD2, CX3CL1, EPC2, SNRPF, ZNF780B, PAN3, TM2D1, SNAP23, SUSD6, CTNNAL1, MCM7, STOML2, PLCG2, ALDH3B1,
BTBD17, OSBPL11, ADAMTS15, ZNF142, ZBED3, GANAB, C20orf144, FOXB1, EEF1A2, ZNF626, POGLUT1, ZBTB16, PLEC, FLII, SNU13, SNRPE, NDUFA3, LARP7, FYCO1, MCF2L2, INTS4, XPO4, ZNF143, BNC2, CHMP7,
TEP1, SNX15, CSGALNACT2, PLD6, NXPH4, GP6, TCEA1, PRSS50, MLH3, SEPHS1, ENC1, NSMAF, PHACTR4, GEMIN7, RAG2, EPC1, MRPL33, OSBPL5, RNF111, RMND1, TENT5B, MCF2L, TMEM201, NR4A2, TAX1BP3,
MBNL3, ATP6V0E1, APLF, MSC, ZNF211, IQCH, C1GALT1C1, SMIM15, NR6A1, DNAL4, POLN, LARGE1, TRUB2, SETD9, RIOK1, RPS5, TTLL3, PAQR5, GCLM, MAP4K5, GBX2, SDK1, SMC3, BMF, RASGRP4,
AFDN, ADGRL1, PPCS, SLC67A2, DAPK1, RCHY1, ZNF823, ARHGEF37, PLPP7, ELMO2, MRFAP1L1, RWDD1, PALLD, DCAF10, CLSTN3, SKIC2, CAMLG, SLC35B1, SSBP1, LAGE3, LRRN4CL, BBS9, DDX3X, RAB11FIP5, DZIP1,
ECHDC1, CTNND1, ATP8A1, SLBP, LSM8, ZNF704, SIRT2, MPHOSPH6, PIDD1, ZBTB46, STAG3, PIH1D2, NUDT16L1, TCAIM, SULT1A2, PEX39, HOMER3, IFT52, ITPKA, KIF26A, TRIM66, NFYC, MEA1, MDC1, RPL37,
RSF1, RWDD4, SOST, TNFSF14, DAXX, YKT6, WDR36, DNAI1, DCAF8, CACNA1H, RANBP10, C5orf58, FOXA1, LARP1, ACAA1, BTF3L4, TOM1L1, C19orf25, F2RL3, DLG2, KRT19, INTS12, ABHD3, RNPEPL1, ZDHHC18,
F3, TRPS1, SP3, SYTL4, MRPS10, NEGR1, CASKIN2, TMX1, KNL1, EIF3H, IRF2BPL, HPS1, SELENOM, CFAP251, RIPK2, NES, NOG, ENO1, RPF1, TMEM87A, RNF19A, PI3, AKIRIN1, TOLLIP, SHC1,
FBN1, TIMM10, STAM2, ENDOD1, CCNG2, MIEF2, RHOD, USP14, ZSWIM4, RP9, TFAM, HSD11B1L, TCERG1, MRPL38, STK10, IL3RA, DHRS4L2, ANKFN1, OSBPL1A, CYSLTR1, SLC25A43, CCDC9B, MRPS23, ZNF461, XKR9,
SHB, IRX2, TST, PPDPF, FGGY, NDUFS3, ACTR3B, DTYMK, ZNF512B, SHFL, SULT2B1, INHBE, ITGB7, CRB2, HTT, MEIS2, GABPB2, DHX9, CATSPERQ, KDM5A, BRD8, CDKN2A, RNF115, RNF185, NDRG4,
XBP1, PET117, GTF3C3, FANCE, LOC402624, MYH10, HMGB2, SLC18A1, PUDP, ZRANB3, CPEB3, VPS41, DIP2A, PHF23, EPM2A, CBLN3, DHX36, MAP3K20, DISP3, TMOD3, SIRAL1, ZNF91, TMEM126B, ING5, ADGRE3,
ZNF771, TLX3, VWA5A, CDC123, SMC5, MRPS9, CAVIN3, SOX14, MRPL17, ZNF426, HOXB6, MTCH1, NAA10, CCDC40, TEC, IL23A, POLL, ATP6V1E2, ARHGEF33, ST6GALNAC1, FOS, CPNE8, UTP4, CDIN1, SLC16A10,
BCAT2, PTPRH, PTDSS1, NEK4, WASHC3, WASL, TRAF5, SREK1, TRPC4, AK4, TMEM138, PPP4R2, SLC35F5, TRAF4, RNF150, CALD1, PCBP4, SETD7, KIF5A, BCL7A, MED1, CATSPERG, PIP4K2C, RPUSD3, COL19A1

Transcription factor: CHD2 (chromodomain helicase DNA binding protein 2)
